Gene list: PMC8477010-Table 7.XLSX-C5 MF - Down-Unnamed 12
Species: Homo sapiens
Database: Enrichr library Rummagene signatures
Study: PMC8477010
Set type: gene sets mined from supplementary tables of open-access papers
Resource: https://rummagene.com/

Labelled down (134):
COL9A1, COL4A4, FN1, COL6A2, COL4A6, LAMA5, COL8A2, COL27A1, PRELP, CD4, COL14A1, COL22A1, FMOD, COL2A1, MATN1, COL5A3, NID2, IGFBP7, FRAS1, EMILIN1, EDIL3, PODN, VWA1, COLQ, COL4A2,
LAMB1, COL3A1, MFAP2, COL1A1, CHADL, COL13A1, COL5A2, TNC, COL9A3, FGL2, HMCN2, MFAP4, COL11A2, VWF, COL9A2, COL8A1, CHI3L1, CRELD1, COL12A1, AEBP1, COL4A5, SRPX2, AGRN, EFEMP1, SRPX,
SBSPON, ACAN, DCN, THSD4, PRG4, MUC6, COL15A1, COL17A1, EFEMP2, FBLN2, NID1, COL28A1, PXDN, FBLN5, HSPG2, MUC3B, TECTA, COL6A6, TNXB, FBN1, TINAGL1, LAMC1, OPTC, LUM, FBN2,
NPNT, COL6A5, MATN2, COL16A1, THBS2, IMPG2, COL18A1, TGFBI, COL4A3, COL11A1, VCAN, ELN, COL7A1, OGN, HAPLN1, VTN, POSTN, COL23A1, COL1A2, LAMA3, ABI3BP, LAMA1, THBS1, COL10A1, MFGE8,
ASPN, LAMA2, LAMB2, MGP, COL6A1, MUC3A, LAMB3, COL25A1, LTBP1, SPON1, IMPG1, COL6A3, MMRN2, SPARC, LTBP2, COMP, COL19A1, LTBP4, CTHRC1, HMCN1, FBLN1, LAMA4, MFAP5, LAMC2, TUFT1,
COL24A1, BGN, COL4A1, EMILIN2, COL5A1, PCOLCE, TNXA, THBS3, ECM1
